Organism: Homo sapiens
Source: Harmonizome dataset NURSA Protein-Protein Interactions
Set type: interacting protein
Association: protein-protein associations by co-occurrence of proteins in complexes recovered using IP-MS
Measurement: protein complex by immuno-precipitation followed by mass spectrometry

Genes (4):
- SKP1 (S-phase kinase associated protein 1)
- CUL1 (cullin 1)
- GSTP1 (glutathione S-transferase pi 1)
- CDK5 (cyclin dependent kinase 5)

Gene set: SKP2
S-phase kinase-associated protein 2, E3 ubiquitin protein ligase. This gene encodes a member of the F-box protein family which is characterized by an approximately 40 amino acid motif, the F-box. The F-box proteins constitute one of the four subunits of ubiquitin protein ligase complex called SCFs (SKP1-cullin-F-box), which function in phosphorylation-dependent ubiquitination. The F-box proteins are divided into 3 classes: Fbws containing WD-40 domains, Fbls containing leucine-rich repeats, and Fbxs containing either different protein-protein interaction modules or no recognizable motifs. The protein encoded by this gene belongs to the Fbls class; in addition to an F-box, this protein contains 10 tandem leucine-rich repeats. This protein is an essential element of the cyclin A-CDK2 S-phase kinase. It specifically recognizes phosphorylated cyclin-dependent kinase inhibitor 1B (CDKN1B, also referred to as p27 or KIP1) predominantly in S phase and interacts with S-phase kinase-associated protein 1 (SKP1 or p19). In addition, this gene is established as a protooncogene causally involved in the pathogenesis of lymphomas. Alternative splicing of this gene generates three transcript variants encoding different isoforms. [provided by RefSeq, Jul 2011] (NCBI Entrez Gene Database, 6502)
Link: http://www.ncbi.nlm.nih.gov/gene/6502
